Organism: Homo sapiens
Source: miEAA, GO Annotations mature

microRNAs (4):
hsa-miR-15a-5p, hsa-let-7g-5p, hsa-miR-146a-5p, hsa-miR-16-5p

microRNA set: cellular response to glucose stimulus (GO:0071333)
